Organism: Danio rerio
Source: FishEnrichr library Anatomy GeneRIF Predicted zscore
Set type: genes predicted for the term from their co-expression with genes already linked to it

Genes (30):
- bhlhe22 (basic helix-loop-helix family, member e22)
- bsx (brain specific homeobox)
- calb2b (calbindin 2b)
- crb1 (crumbs cell polarity complex component 1)
- dmbx1a (diencephalon/mesencephalon homeobox 1a)
- elovl4b (ELOVL fatty acid elongase 4b)
- gjd2b (gap junction protein delta 2b)
- gnat2 (G protein subunit alpha transducin 2)
- gnb5b (G protein subunit beta 5b)
- guca1c (guanylate cyclase activator 1C)
- hmx4 (H6 family homeobox 4)
- inaa (internexin neuronal intermediate filament protein, alpha a)
- irx4a (iroquois homeobox 4a)
- isl1a (ISL LIM homeobox 1a)
- kera (keratocan)
- ndrg1b (N-myc downstream regulated 1b)
- ndrg4 (NDRG family member 4)
- nr2e3 (nuclear receptor subfamily 2, group E, member 3)
- opn1sw2 (opsin 1 (cone pigments), short-wave-sensitive 2)
- pax6a (paired box 6a)
- pax6b (paired box 6b)
- prom1b (prominin 1 b)
- rho (rhodopsin)
- six3b (SIX homeobox 3b)
- six6b (SIX homeobox 6b)
- tet3 (tet methylcytosine dioxygenase 3)
- tfap2a (transcription factor AP-2 alpha)
- tph2 (tryptophan hydroxylase 2 (tryptophan 5-monooxygenase))
- unc119a1 (unc-119 lipid binding chaperone a1)
- vsx1 (visual system homeobox 1 homolog, chx10-like)

Gene list: epithalamus
